Organism: Homo sapiens
Source: Probes & Drugs

Targets (6):
- GABRA3 (gamma-aminobutyric acid type A receptor subunit alpha3): biochemical pActivity 9.92
- GABRA2 (gamma-aminobutyric acid type A receptor subunit alpha2): biochemical pActivity 10.22
- GABRG2 (gamma-aminobutyric acid type A receptor subunit gamma2): biochemical pActivity 10.3
- GABRB2 (gamma-aminobutyric acid type A receptor subunit beta2): biochemical pActivity 10.3
- GABRA1 (gamma-aminobutyric acid type A receptor subunit alpha1): biochemical pActivity 10.3
- GABRA5 (gamma-aminobutyric acid type A receptor subunit alpha5): biochemical pActivity 9.17

Compound: PHENAZEPAM
